Phenotype: recovery from pheromone-induced cell cycle arrest: delayed
Species: Saccharomyces cerevisiae S288C
Database: Saccharomyces Genome Database phenotype annotations
Description: Resumption of the cell cycle after the arrest that occurs in response to the presence of mating pheromones from cells of the opposite mating type.

Genes whose perturbation gives this phenotype (1):
- EFG1 (Efg1p): null, classical genetics, significant delay (~40 min) in exiting G1 after release into pheromone-free media PMID:16510898
